# 4-amino-4-deoxy-alpha-L-arabinopyranosyl undecaprenyl phosphate biosynthetic process

Organism: Escherichia coli K-12
Source: Gene Ontology annotations
Aspect: biological process
Evidence codes: IEA electronic annotation

The chemical reactions and pathways resulting in the formation of 4-amino-4-deoxy-alpha-L-arabinopyranosyl undecaprenyl phosphate, a precursor of 4-amino-4-deoxy-L-arabinose (L-Ara4N).

Genes annotated directly (2):
- arnC (undecaprenyl-phosphate 4-deoxy-4-formamido-L-arabinose transferase): involved in, IEA
- arnD (putative 4-deoxy-4-formamido-L-arabinose-phosphoundecaprenol deformylase ArnD): involved in, IEA

Identifier: GO:0036108
Synonyms: 4-amino-4-deoxy-alpha-L-arabinopyranosyl undecaprenyl phosphate anabolism; 4-amino-4-deoxy-alpha-L-arabinopyranosyl undecaprenyl phosphate biosynthesis; 4-amino-4-deoxy-alpha-L-arabinopyranosyl undecaprenyl phosphate formation; 4-amino-4-deoxy-alpha-L-arabinopyranosyl undecaprenyl phosphate synthesis; undecaprenyl phosphate alpha-L-Ara4N biosynthesis
Parent terms: is a phospholipid biosynthetic process; is a glycolipid biosynthetic process; is a terpenoid biosynthetic process
